Compounds and their targets, Probes & Drugs
Organism: Homo sapiens

PD239146: CRBN (cellular pActivity 8.22); IKZF2 (cellular pActivity 8.22); CSNK1A1 (cellular pActivity 9.0)
PD239147: CRBN (cellular pActivity 8.22); IKZF2 (cellular pActivity 8.22); CSNK1A1 (cellular pActivity 9.0)
PD239148: CRBN (cellular pActivity 8.22); IKZF2 (cellular pActivity 8.22); CSNK1A1 (cellular pActivity 9.0)
PD239150: CRBN (cellular pActivity 8.22); IKZF2 (cellular pActivity 8.22); CSNK1A1 (cellular pActivity 9.0)
UBX-382: CRBN (cellular pActivity 8.26); BTK (cellular pActivity 8.27)
PD215880: CRBN (cellular pActivity 8.26); ITK (cellular pActivity 8.26)
PD173238: CRBN (cellular pActivity 8.41); JAK2 (cellular pActivity 8.41)
NP8: CRBN (cellular pActivity 8.42); HDAC6 (cellular pActivity 8.42)
SJPYT-231: CRBN (cellular pActivity 8.49); DDB1 (cellular pActivity 8.49)
NH2: CRBN (cellular pActivity 8.49); HDAC6 (cellular pActivity 8.49)
PD173143: CRBN (cellular pActivity 8.57); JAK2 (cellular pActivity 8.57)
PD215259: CRBN (cellular pActivity 8.93); LRRK2 (cellular pActivity 8.93)
DEG-77: CRBN (cellular pActivity 9.0); CSNK1A1 (cellular pActivity 9.0); IKZF2 (cellular pActivity 8.22)
PD238648: CRBN (cellular pActivity 9.0); CSNK1A1 (cellular pActivity 9.0); IKZF2 (cellular pActivity 8.22)
PD238659: CRBN (cellular pActivity 9.0); CSNK1A1 (cellular pActivity 9.0); IKZF2 (cellular pActivity 8.22)
cmp27: CRBN (cellular pActivity 9.0); IKZF3 (cellular pActivity 9.0)
cmp32: CRBN (cellular pActivity 9.0); IKZF3 (cellular pActivity 9.0)
PD173233: CRBN (cellular pActivity 9.05); JAK2 (cellular pActivity 9.05)
cmp29: CRBN (cellular pActivity 9.15); IKZF3 (cellular pActivity 9.15)
cmp24: CRBN (cellular pActivity 9.22); IKZF3 (cellular pActivity 9.22)
cmp28: CRBN (cellular pActivity 9.22); IKZF3 (cellular pActivity 9.22)
cmp20: CRBN (cellular pActivity 9.3); IKZF3 (cellular pActivity 9.3)
cmp26: CRBN (cellular pActivity 9.3); IKZF3 (cellular pActivity 9.3)
PD172884: CRBN (cellular pActivity 9.3); JAK2 (cellular pActivity 9.3)
PD173232: CRBN (cellular pActivity 9.3); JAK2 (cellular pActivity 9.3)
cmp30: CRBN (cellular pActivity 9.4); IKZF3 (cellular pActivity 9.4)
cmp22: CRBN (cellular pActivity 9.52); IKZF3 (cellular pActivity 9.52)
cmp25: CRBN (cellular pActivity 9.52); IKZF3 (cellular pActivity 9.52)
cmp69: CRBN (cellular pActivity 9.52); IKZF3 (cellular pActivity 9.52)
cmp17: CRBN (cellular pActivity 9.52); IKZF3 (cellular pActivity 9.52)
cmp18: CRBN (cellular pActivity 9.7); IKZF3 (cellular pActivity 9.7)
cmp16: CRBN (cellular pActivity 9.7); IKZF3 (cellular pActivity 9.7)
CRBN-6-5-5-VHL: CRBN (degrader; cellular pActivity 8.82)
Methyl indole-3-carboxylate: CREBBP (biochemical pActivity 4.0); NR4A2 (biochemical pActivity 4.32; cellular pActivity 4.32)
CBP007: CREBBP (biochemical pActivity 4.07)
PD120529: CREBBP (biochemical pActivity 4.42); BRD4 (biochemical pActivity 4.55)
MS7972: CREBBP (biochemical pActivity 4.71); TP53 (biochemical pActivity 4.71)
CBP006: CREBBP (biochemical pActivity 4.9)
Isox Inact: CREBBP (biochemical pActivity 4.97)
PD120557: CREBBP (biochemical pActivity 5.16); BRD4 (biochemical pActivity 4.37)
